# Breast_Delsite02_32genes_up_Rho0cells

Organism: Homo sapiens
Source: GeneSigDB
Tissue: Breast
Study organism: Human
Platform: Custom cDNA Array
Source paper: PMID 12495447, Table11

Table 1. Genes Up-regulated in Rho0 cells (greater than or equal to 3 fold)

Genes (2):
- CD34 (CD34 molecule)
- ATP5F1A (ATP synthase F1 subunit alpha)
